positive regulation of conjugation with cellular fusion
Candida dubliniensis CD36, Gene Ontology annotations

Any process that increases the rate or frequency of conjugation with cellular fusion.

Identifier: GO:0031139
Synonyms: up regulation of conjugation with cellular fusion; up-regulation of conjugation with cellular fusion; upregulation of conjugation with cellular fusion
Parent terms: is a regulation of conjugation with cellular fusion; is a positive regulation of reproductive process
Regulates: positively regulates conjugation with cellular fusion
Child terms with annotated genes: positive regulation of mating projection assembly (4)
Aspect: biological process
Evidence codes: IEA electronic annotation

Genes annotated directly: acts upstream of or within, IEA (9):
- RIM15 (protein kinase)
- CD36_08050 (serine/threonine protein kinase)
- ASC1 (40S ribosomal protein RACK1)
- KOG1 (ubiquitin-binding TORC1 subunit)
- SKN7 (kinase-regulated stress-responsive transcription factor)
- RAS1 (Ras family GTPase)
- STE11 (mitogen-activated protein kinase kinase kinase)
- CD36_11630 (uncharacterized protein)
- CD36_52660 (SAGA complex subunit)

Further genes annotated to more specific terms (3):
BEM1, CDC24, CDC42
